Organism: Rattus norvegicus
Source: Rat Genome Database disease ontology annotations (part 2 of 2)
Evidence codes: IAGP association of genotype and phenotype; IEP expression pattern; ISO sequence orthology

Genes annotated directly: ISO from ClinVar, continued:
Bnipl, Impa2, Rrp15, Chchd2, Ddx43, Klhl36, Drosha, Ogdhl, Wac, Rig1, Podxl2, Cbx4, Zfp707, Prlhr, Nckap1l, Ros1, Htt, Polr3b, Nap1l4, Med25, Oplah, Kdelr1, Adgrl2, Eif4ebp2, C15h3orf49,
Arhgap42, Dnmt3b, Acd, Nr1i2, Il17a, Acvrl1, Sfi1, Ttc5, Nbas, Nabp1, Prr14l, Foxp4, Zfp655, Sec23b, Nkain3, Cenpt, Pafah1b2, Rnf207, Tnpo3, Mmp17, Rock1, Tlcd3a, Ryr3, Slc39a8, Rchy1,
Dlg3, Prkdc, Hacl1, Rapgef5, Bloc1s6, Cep78, Il12rb2, Hsdl1, Srpx, Lrig3, Mov10, Tjap1, Asphd2, Abr, H2az2, Mrpl13, Cnot4, Efcab10, Ptov1, Adap1, Parp6, Arhgap18, Klhl15, Mmp3, Add2,
Rrp9, Farp2, Arhgap4, Gtf3c2, Glrx2, Rbm25, Hepacam2, Ddx49, Far2, Dlc1, Tspoap1, Cenph, Celsr1, Oas3, Adar, Galns, Glra2, Cnot9, Tead1, Rufy3, Cwh43, Acin1, Rnf216, Cbarp, Ern1,
Ptprd, Ubl5, Clip1, Anp32a, Ccnd2, Tfeb, Fancm, Il3ra, Pstpip1, Scel, Pou2f1, Tmem40, Ppp1r21, Tars2, Rad9a, Thoc3, Rb1cc1, Sp100, Flywch1, Urb1, Abcc6, Zdhhc6, Tspan2, Parg, Rgs1,
Emilin2, Pde8a, Riok2, Siral2, Selenoo, Slx4, Tmem116, Denr, Zfp64, Brd7, Herc1, Syce3, Ccdc22, Prnd, Sardh, Zscan26, Camsap1, Spef2, Rtkn2, Ndufb11, Duox2, Prpf39, Lrrk2, Mylk2, Naga,
Gdf9, Ccdc88a, Tgfa, Htr4, Erg, Rbm33, Susd2, Fam20a, Dnaaf5, Rpl36al1, Gucd1, Rex1bd, Zscan29-ps1, Ppp1r18, Meis1, Dchs2, Armc8, Rbp3, Vps25, Egfr, Xpo1, Plaur, Plscr4, Rbbp9, Rhbdl1,
Zcwpw1, Gatad2a, Dnm1l, Skint10, Ankzf1, Slc36a1, C1qbp, Mea1, Klk1, B4galt4, Ndufv2, Uba2, Robo1, Sel1l3, Henmt1, RT1-DMb, C1h16orf54, Cdhr1, Cdc25b, Nol9, Camk1g, Cyp20a1, Cd63, Ano6, Cfh,
Mycbpap, Serpina3n, N4bp2, Bag3, Atp2c2, Krt78, Gnl2, Ndor1, Ephb2, Cblb, Tax1bp1, Ahcyl1, Kmt5b, Senp1, Med18, Mib1, Cacna2d3, Pnpt1, Acbd4, Hcfc2, Atf7ip2, Kcnn4, Arhgap15, Polr2g, Faf2,
Frmpd2, Ice1, Mterf1, Hdgfl3, Usp9x, Vps13d, Bicc1, Pacc1, Kat14, Fbxo31, Epha6, Pwwp2b, Mideas, Rps14, Suco, Rasal1, Ska3, Arf5, Meox2, Ctdspl, Aatf, Asic1, Tmc7, Adcy7, Gmfg,
Phlpp2, Prdx1, Ifrd2, Smarca1, Ints15, Dapk3, Trim41, Nbr1, Pak1ip1, Mrps31, Slc22a3, Sass6, Trmt44, Ryk, Sorbs1, Zfp113, Snrpb, Prrc2c, Cilk1, Shroom4, Emsy, Lilrb4, Pde4d, Klk10, Emilin1,
Rspo3, Pdzd7, Trappc9, Arid4a, Irag1, Paox, Casd1, Cdh15, Dhx33, Madd, Recql5, Pgc, Cacul1, Nomo1, Zscan20, Slc12a6, Tsnare1, Sbno2, Mtss1, Lpin3, Ythdc2, Lpgat1, Rpl12, Ppp4r3b, Smg1,
Ddx41, Bcl2l11, St6galnac1, Itih3, Prom2, Map3k8, Pigs, Map3k15, Tmt1a, Zswim4, Mcm9, Amz1, Luc7l3, Axl, Bend7, Kdm8, Wwp2, Cacnb3, Il1rap, Pear1, Krt82, Exosc10, Pstpip2, Med24, Abhd17a,
Tm7sf3, Lrrtm4, Slc35a3, Tulp4, Leng1, Spata7, Dtl, Kif16b, Cntn5, Nob1, Dbi, Gart, Ttf2, Eef2kmt, Ddx27, Map2k3, Aspscr1, Tbcd, Igf2r, Setd1a, Mtbp, Atf2, Zfp184, Gabrb3, Sez6l2,
Sh2b1, Rab44, Pax3, Esrp1, Vat1, Mtres1, Dnah8, Sgms1, Ecm1, Cnbd1, Stc1, Kif4a, Nlrp5, Fn3krp, Ola1, Atp1a2, Mrps5, Msh2, Slc27a1, Stac3, Hyal1, Nmt2, Rhot1, Cks1b, Ptges2,
Fam162a, Cpeb2, Mettl5, Immt, Usp47, Itpr1, Sbsn, Pafah2, Nup93, Ceacam20, Crtam, Spred2, Hacd3, Wdsub1, Mindy3, Pan2, Mtm1, Entrep2, Alkal2, Ankub1, Itgb6, Slc9a3, Ube2h, Snx19, Cacna1c,
Slc29a4, Atf6, Uap1l1, Mamstr, Cbfb, Aak1, Slc19a1, Pbdc1, Dtx2, Cpne9, Plekha1, Ccdc14, Yipf6, Fech, Styx, Mtf1, Trappc10, Apaf1, Mnd1, Akr1b1, Zbtb9, Uso1, Tnrc6c, Ipo5, C18h5orf63,
Zkscan1, Nup54, Yif1b, Sik3, Sv2b, Kank1, Tpte2, Ntsr2, Nhlrc2, Pnpla7, Sh3tc1, Klhl4, Cemip2, Sdhc, Myo1h, Pip4p2, St13, Pi4ka, Cpeb4, Slc44a2, Pcdh17, Sugp2, Brd8, Cog7, Kpnb1,
Plpbp, Hook2, Zfp647, Atad2, Slc50a1, Ppm1m, Adcy10, Cfap91, Siah3, Tns1, Zbtb48, Fbn1, Zdhhc3, Dppa4, Tars3, B4galnt3, Manea, Syce2, Nfe2l2, Nfatc2, Creld1, Slc28a3, Ireb2, Ankrd29, Cul1,
Slc2a9, Mbd3, Stxbp5, Mau2, Trim29, Atp8b4, Pde3b, Nrg1, Tmem151b, Plekhf1, Net1, Larp1, Pank4, Mill1, Uggt2, Nr2c2, Tfip11, Ramp1, Faap24, Zdhhc13, Osbpl6, Uggt1, Miso1, Epha8, Plbd2,
Tln2, Zfp691, Gbp6, Dnajc10, Sorcs3, Nfs1, Zfyve16, Scai, Nup155, Zp3, Bpnt2, Cenpo, Zfp277, Rfc4, Ftsj3, Sema6d, Mgat5, Syne2, Slc26a6, Slc4a2, Col11a1, Zfp446, Usp25, Arhgap44, Arvcf,
Atg4b, Ptpn18, Jak3, Jak1, Dmtf1, Palmd, Serpina4, Pip5k1c, Slc28a1, Sigirr, Cdhr2, Apex2, Gmps, Bloc1s2, Pglyrp4, Faim, Krt6c, Limk2, Rnf40, Vangl1, Zswim8, Tpp2, Mrpl47, Cyth4, Myg1,
Slc6a1, Rela, Gnb1l, Zc3h14, Tmem131l, Med16, Krt76, Cdh26, Ephx2, Tmed1, Asmt, Dgki, Rock2, Sun1, Btbd10, Cby1, Cnot2, Topbp1, Poglut3, Kif15, Lmbrd1, Npr3, Abcb7, Nxph4, Zfp652,
Soat2, Golga2, Il9r, Cpne3, Kmt2e, Sirt6, Apbb1ip, Arid4b, Ppp2r5b, Nxpe3, Ntrk3, Uba3, Cdh23, Parm1, Atad2b, Phaf1, Snx7, Tnk2, Crybg3, Fam228b, Grip1, Lsm14b, Pdcd7, Prdx4, Mtmr1,
Kat8, Iqsec1, Spata16, Septin6, Bcl9, Dock11, Rabl6, Fancc, Med23, Slc30a2, Ppp2r2a, Cadm4, Dnai4, Npas3, Sos2, Tcp11l2, Lars1, Ajap1, Gpr157, Lypd3, Trub1, Poldip3, Txndc9, Zeb2, Acacb,
Ocel1, Malt1, Tmem63a, Atp8a1, Mettl4, Kdm5a, Zfyve9, Kifc3, Myt1, Flii, Cog6, Ncoa6, LOC103691076, Svil, Pkp3, Stk4, Pla2g4f, Cdr2l, Atp6v0a1, Plcb4, Itgb8, Adsl, Tacc2, Ptgr1, Actn2,
Cog1, Phtf2, Wdr54, Cdkl3, Snx9, Astn2, Gars1, Psd3, Ca13, Trim24, Ppfibp2, Ift88, Mrnip, Asap3, Cep135, Exoc7, Pabpc1l, Rhbdd3, Alkbh8, Sparc, Itih4, Agps, Vps53, Aipl1, Atp1b3,
Nagpa, Hdac6, Smad3, Hdlbp, Ppp2r5e, Slc25a1, Cfap53, Ube2e1, Pik3cb, C4bpa, Utp6, Slc17a5, Zfp638, Unkl, Ehmt2, Aanat, Cmss1, Rpap3, Rnls, Mgat4a, Myo1b, Cdh11, Sod1, Pde5a, Cwc15,
Zfp46, Grik1, Hnrnpu, Mipol1, Ccnb1, Fbf1, Tacr2, Hdhd2, Brwd3, Acap2, Cyb5d2, Kpna6, Il15, Ccdc73, Aplp2, Padi4, Kifc2, Msantd1, Map2k5, Tpsg1, Kansl1, Cspg4, Hdac1, Gnas, Ofd1,
Bicra, Fmn1, Nr2c1, Cnot1, Spint2, Inpp5a, Fancd2, Trnp1, Myh15, Rcbtb2, Ssc5d, Tet1, Zer1, Vldlr, Epha3, Sytl4, Clcn7, Naa16, Slc7a9, Pwp1, Itsn1, Atp8b2, Etl4, Ankrd44, Tjp2,
Pald1, Sctr, Mrps30, Nrp1, Mcmbp, Gda, Mrps22, Foxn2, Gclm, Capn5, Phf8, Neu3, Stab1, Dock7, Enthd1, Rnf114, Apc, Pigo, Ppargc1b, Rxrb, Hgfac, Kif20a, Herc4, Ndst1, Osbpl11,
Bms1, Laptm5, Igfbp7, Abhd10, Nosip, Fhit, Rheb, Agap3, Eml1, Zmym4, Get4, Lcp1, Tmem216, Ntng2, Fgf11, Eif4enif1, Dll4, Lmo2, Guk1, Serac1, Itgav, Ccna1, Commd8, Chd4, Kctd2,
Yju2b, Fkbp8, Pdia3, Snapc2, Fam177b, Rdx, Sh3yl1, Ager, Chm, Kdm2b, Nrxn1, Dpy19l4, Aox1, Picalm, Nnt, Slamf1, Srsf3, Ace2, Frmd4a, Mpp3, Slfn14, Tbc1d5, Ppp2r2c, Sipa1l1, Gbf1,
Sri, Pla2g4c, Adam23, Urb2, Ero1a, Dnmt3a, Lrrc74b, Sema3a, Mrpl3, Rcc1l, Cdk18, Vwa5a, Tox, C10h1orf35, Timm10b, Akap17a, Mef2d, Eif3k, Kcnma1, Smpdl3a, Zfp37, Stum, Tdrd6, Riox2, Tenm4,
Polr3h, Zfp329, Thoc2, Ctnnb1, Adamtsl1, Satb2, Arhgap17, Cacnb2, Sack1c, Capn15, Atp9a, Dgkz, Cfap43, Gsap, Ccdc190, Nfic, Ncr3lg1, Sorcs2, Vps26a, Extl2, Cela2a, Tbc1d32, Grin2b, Heph, Slc25a12,
Top3b, Spata2, Arhgef26, Utp20, Epb41l1, Large2, Nrf1, Dgkq, Tm2d3, Lipi, Cyp51, Ebp, Pabir2, Slc38a6, Unc45a, Thada, Tdrd3, Pappa2, Batf3, Dgkk, Tbx15, Mgam, Atf6b, Sec24c, Insig1,
Git1, Zswim6, Plk2, E2f3, Ctnnal1, Osbpl8, Zkscan2, Cfap46, Prex2, Ptpn13, Gstp1, Rabep1, Hephl1, Smad2, Pemt, Cdc42ep3, Mrfap1, Klhdc3, Ppfia1, Atp6v1a, Ablim1, Pms1, Rdh16, Coro1b, Epha4,
Cacng6, Cst8, Pdzd8, Ice2, Leprotl1, Shroom3, Golga4, Gtf2f1, Map6d1, Ncapg, Sf3b3, Slc24a2, Stard5, Mgst2, Parl, Cactin, Lgr4, Magi3, Fap, Apc2, Abcg1, Ltbp1, Cdcp1, C5, Lrrc58,
Evl, Ncoa4, Mcf2l, Calhm2, Sorbs2, Emp1, Pde1c, Wdr48, Sult1c2a, Cel, Mccc2, Scd, Pi4kb, Lman2, Tubb5, Wrap73, Nyap1, Kcnmb3, Gba2, Dusp19, Foxp1, Lrp1, Eps8l1, Ghr, Ebpl,
Corin, Klb, Vcl, Tex14, Kat6a, Plpp7, Exog, Pkmyt1, Zfr, Clcn6, Naca, Tnfrsf19, Arfgef3, C19h16orf95, C1h11orf42, Zfp280d, Mep1a, Polr2f, Scamp2, Tecr, Mapkap1, Fli1, Far1, Col19a1, Patl1,
Abl1, Prkar1b, Pclo, Lrpprc, S100a8, Vdac2, Nup42, Alox5, Tmem269, Ccdc62, Rundc1, Zfp521, Bard1, Mtrex, Crispld2, Setd5, Pik3c3, Erlin2, Catsper2, Cdkn2c, Rmp64, Zfp407, Gigyf1, Inhbe, Samd13,
Tmem41b, Toe1, Tctn2, Mei1, Zdhhc7, Emc1, Lrp1b, Atp6v0b, Slc44a3, Pja2, Ptpn3, Gripap1, Muc6, Dhx37, Pdgfrl, Myo1e, Dhx57, Fcgbp, Nfia, Mybpc2, Map1lc3a, Ppp1r35, Cdk5rap2, Cep128, Znhit6,
Slc38a10, Ccl11, Rsbn1l, Supt16h, Fez2, Npm1, Edn3, Sh3rf1, Taf6, Kif17, Tmem132e, Myo15b, Prdm5, Raly, Rab3gap1, Hsph1, Ccdc66, Fabp1, Fbxl13, Fgfr1op2, Ago2, Wscd1, Unc45b, Dpp9, Hey1,
Noc4l, Taf11, Fam204a, Cyp2d4, Zfp512, Dlgap4, Acss2, Ikzf1, Gdpd2, Ate1, Gnai3, Znf780b, Col9a1, Shh, Gsdma, Cnn2, Limch1, Irs1, Fam110a, Rin3, Fam216a, Sdc3, Uroc1, Med12, Fance,
Anhx, Phf21a, Tnfrsf1b, Rps6kb1, C1h19orf18, Trak1, Acyp2, Cdh24, Lrsam1, Vti1a, Col3a1, Eipr1, Fbxo11, Adgre5, Prkch, Hibch, Trrap, Cep170, Dlgap1, Pikfyve, Usp40, Dlg5, Kdm4c, Rhpn1, Cyp39a1,
Kri1, Cecr2, Marchf3, Ddx6, Mcm5, Stk33, Yeats2, Fnbp1l, Larp4b, Ntrk2, Axin1, Ophn1, Actr3b, Vash2, Acox1, Slc26a11, Tead4, Cpsf1, Trim2, Ubr3, Rars2, Spmip3, Cryz, Cracr2a, Qsox1,
Gpr85, Adamts17, Slc4a5, Chek2, Nr5a2, Eml6, Ntrk1, Hectd1, Tdrd5, Akna, Coro2a, Txnrd3, Stat3, Mast2, Prxl2c, Timeless, Cd2ap, Hcn2, Copa, Tmprss3, Ntsr1, Timm22, Tex11, Dpy19l1, Rnf185,
Lad1, Il16, Osbpl9, Gnb2, Cmip, Top2b, Papola, Marveld2, Maf, Zbp1, Asb13, Sh2d5, Parpbp, Il11ra1, Aqr, Slc29a1, Fbxo3, Uri1, Med20, Nek11, Ube2e3, Top3a, Zfp148, Hspa12a, Akap13,
Saxo6, Inpp5b, Dnaaf10, Mta1, Rgl1, Hnrnpm, Clec10a, Epyc, Plch2, Arfgef1, Has1, Serhl2, Dag1, Ptges3, Kntc1, F5, Mx2, Nod1, Zfp445, C1d, Pla2r1, Adamtsl3, Sgsm2, Lrrfip1, Lrrc43,
Dot1l, Siglec1, Pkd1l3, Cope, Ifnlr1, Kif21b, Prkar2a, Myh10, Pold2, Map2k1, Glul, Trim14, Kcng2, Mdh1b, Galnt14, Cars2, Derl1, Aars2, Vsig2, Apbb3, Sgk1, Dock6, Ybx1, Gap43, Lpcat4,
Exph5, Pigv, Rpl23, Ankrd26, Mknk2, Bco1, Vav1, Mapk6, Akap1, Romo1, Tctn1, F2rl3, Dapp1, Ift140, Rogdi, Slc4a10, Ndufs1, Rarb, Ddx31, Cep72, Ptpru, Ncoa2, Pnp, Noc3l, Slc9a8,
Xpo4, Brd1, Epcip, Slc33a1, Strip1, Akap11, Shc2, Mmp2, Mcoln1, RT1-Ba, Npas2, Scml4, Rbm34, Hipk3, Pfkfb4, Ubn1, Grik5, Mgrn1, Pacrg, Kel, Extl1, Tnfaip2, Pnldc1, Dbf4, Pygb,
Dennd1a, Prlr, Adam11, Hmgcs1, Apba1, Lmln, Sart3, Uba7, Cacng8, Osbpl1a, Znf568l-ps1, Nyap2, Kcnq1, Ccdc146, Zyg11b, Psme3ip1, Aplp1, Scaper, Pcgf5, Cnot11, Sumo1, Psip1, Cul5, Cdc25c, Nptx1,
Colgalt1, Tmem184a, Rps6ka2, Asph, Htra2, Ces1d, Klhl7, Zmym6, Chlsn, Abca4, Ccdc33, Usp22, Ermap, Tmem18, Hjurp, Usp12, Dscaml1, Inpp5f, Thsd7a, Lipn, C2h4orf46, Napg, Zgpat, Slc6a6, Klc4,
Stxbp4, Fgfr4, Chodl, Mocos, Aass, Dnttip2, Celf2, Pde1b, Trpm2, Sytl2, Dcaf8, Fgfr2, Rbbp8nl, Ngef, Acss3, Tpd52l2, Cimap3, Stk3, Gpi, Ubqln1, Ptma, Slc33a2, Ica1, Prcc, Sema7a,
Caln1, Atg4a, Asgr1, Bdp1, Plxna1, Mtmr4, Blvra, Camk2a, Eif3a, Ceacam18, Cd59b, Oca2, Selp, Nlrc4, Dnajc27, Dcaf7, Exoc3, Rab35, Scp2, Aup1, Adgre1, Enosf1, Cep57l1, Slc37a2, Ppp4r2,
Ranbp17, Hecw1, Jdp2, Rgl3, Zfp316, Cps1, Dnajc1, Pde4dip, Cttnbp2, Map4k1, Irf3, Hp1bp3, Selenbp1, Cyth3, Iqcb1, Alk, Zfp236, Uckl1, Lrif1, Sycp2l, Dhx40, Dnaaf1, Bub1, Smim7, Camta2,
Kcnu1, Ndc80, Txndc12, Strip2, Styk1, Capza1, Rarres2, Mrps27, Gon4l, Abca3, Rnf145, Sh3gl3, Tm4sf5, Cracdl, Nol4, Cirbp, Ldlr, Eya2, Sec16a, Pygm, Micall1, Mcc, Cntnap4, Bzw2, Xylt1,
Grin2c, Wwtr1, Arhgef7, Atp10a, Kdm3a, Cbx8, Scaf8, Sh2d3c, Tcerg1, Cops4, Tex101, Ccdc47, Rpn2, Lgi3, Zfp385c, Col23a1, Nuggc, Msh4, Pus10, Dennd2a, Rab11fip3, Tmprss6, Rbm19, Nbeal2, Bbs12,
Zbtb40, Snrk, Nploc4, Notch3, Ugcg, Iftap, Selenos, Ppm1n, Psmd3, Sycp2, S100a11, Sde2, Qki, Ppa2, Slc45a1, Hdac2, Pag1, Dennd2d, Prodh1, Mthfd2, Asb7, Mall, Stard4, Dzip3, Tarbp1,
Smurf2, Aldh3b2, Parvg, Nudt12, Fkbp9, Epb41, Psrc1, Rrm2b, Nhlrc3, Fbh1, Heatr6, Cdc27, Itk, Zfp536, Sesn3, Elmod1, Zcchc14, Ell3, Ddx52, Obscn, Glb1l, Robo2, Col17a1, Drc11, Kalrn,
Cap1, Lrrc8e, Abca8, Ezr, Cxhxorf38, Flt1, Ppip5k2, Abtb2, Pgap6, Btrc, Eif1, P2rx1, Stx6, Mb21d2, U2surp, Ing3, Khdrbs1, Bcl7a, Myo18a, Arih2, Oxa1l, Nup210, Leng8, Kiaa0319l, Thbs2,
Golph3l, Lrp12, Inava, Vav3, Apbb1, Zfat, Hap1, Gapdh, Glyr1, Golgb1, Hk3, Slk, Trak2, Rps19, Tldc2, Phf14, Ccdc159, Pip4k2a, Eif4a2, Smg7, Tent2, Fbxo4, Pip4k2c, Sash1, Sc5d,
Pofut3, Itpr2, Plxnd1, Amtn, 4933427D14Rikl, Myo1c, Huwe1, Spidr, Tsacc, Pias4, Fip1l1, Mbtps1, Zbtb47, Golga3, Nedd4l, Rnf220, Cercam, Chd7, Prmt2, Dnah10, Ccdc71, Sh3bp4, Ptprr, Ccdc172, Acaca,
Rpl3, Nmrk1, Gtpbp8, Lrwd1, Sec62, Slc35d1, Cep162, Kdm5b, Rfc3, Mrpl28, Adamts13, Ido1, Pip4k2b, Itgb7, Alpp, Sdha, Nin, Slc1a7, Sec61a2, Prrc2b, Rgsl1, Tymp, Ccdc15, Fhad1, Prkg2,
Golph3, Nufip1, Gbp3, Prb3, Idh3g, Bmp3, Prkcb, Hemk2, Ndufa10, Parp9, Fmnl2, Rabgap1, Rbfox3, Rnf217, Baiap2l2, Acvr2a, Anapc4, Gpr108, Hars2, Arhgef18, Srcap, Dis3l, Ifnar1, Dlat, Sbspon,
Coro6, Lims1, Nolc1, Cacna1b, Ect2, Lrrc45, Gpr37, Susd6, Chd1l, Dennd4b, Kiaa1328, Shfl, Eps8, Slc71a2, Marf1, Mtmr10, Slc15a2, Smc1b, Tmem181, Utrn, Pde9a, Nutm1, Mboat2, Sbf2, Hmcn1,
Marchf8, Lrrc1, Ppm1f, Elac2, Myo5c, Eprs1, Heatr5a, Tmem117, Ccnl2, Il31ra, Cyth2, Myof, Itprid2, Irx3, Map1s, Kif3c, Tmem209, Sf3a3, Stom, Prmt3, Frmd8, Adgrg4, Fam110b, Ablim2, Tle1,
Bzw1, Hfm1, Dagla, Dgcr2, Cd6, Ctsc, Trim40, Ik, Higd1a, Col4a6, Zhx2, Pisd, Vmp1, Scaf1, Slc7a1, Fmnl1, Grk4, Cd207, Bgn, Ak4, Zbtb2, Cd200r1, Tmem131, Vps26c, Galnt17,
P2rx4, Fbxo41, Spint4, Lmbr1, Adamts1, Otop3, Zfyve1, Ubr1, Atg2a, Srebf2, Stap1, Aldh18a1, Anxa11, Dnajc14, Zfp282, Usp32, Pmm2, S100a2, Azin2, Entpd2, Dnah14, Hkdc1, Rab40c, Ciita, Spns1,
Iqcc, Vwa3b, Matn1, Tmem143, Spi1, C2cd5, Kmt2c, Ugp2, Zfp462, Tmem63b, Ccdc28a, Cdc42bpg, Arfgap1, Spata6l, Prep, Use1, Adam33, Ttll6, Clic1, Matcap2, Ash2l, Brca1, Cand2, Insl3, Mia3,
Ube3d, Il17ra, Sec24a, Nmur1, Ccdc91, Akt2, Foxj3, Fastkd1, Cnot12, Hdac10, C10h16orf96, Ttc19, Supt5h, Bora, Zfp526, Tomm70, Tln1, Bnip2, Mybl2, Btbd8, Rangap1, Asap2, Ddx18, Mrps18a, Pcdh20,
Klc1, Polr2b, Bbs1, Eps8l2, Tex30, Ceacam4, Decr1, Ak7, Csmd1, Crip2, Shmt2, Kif18b, Vps11, Casp1, Cinp, Lrch2, Scube1, Tmed10, Slc23a3, Kdm4a, Tchp, Atp5mj, Adgrf1, Armc6, Ankrd46,
Trim38, Tm2d2, Fryl, Miga1, Racgap1, Ublcp1, Rbm20, Casp3, Tec, Uqcc6, Arfgap2, Tasor, P4ha1, Slit3, Cse1l, Srrm2, Tfdp1, Rptor, Cav3, Zfp612, Parp12, Mfsd4b2, Aqp5, Tgif1, Mbnl1,
Erbb4, Stk11, Glmn, Stard9, Tex2, Spc25, Aimp1, Map3k2, Ipp, Dennd5a, Golga1, Osr1, Epb41l4b, Tada1, Arrdc3, Usp7, Tuba8, Tcf7l2, Neil1, Col24a1, Agbl5, Foxn4, Xaf1, Ksr1, Zscan10,
Stra6, Stat4, Flot1, Als2cl, Eml5, Taok1, Fstl3, Numa1, Myo18b, Acbd3, Zic4, Nlrp2, Bace2, Tpm3, Eps15, Rabgef1, Mlxip, Usp21, Dscam, Acer2, Atp6v0e1, Ssb, Fbxl20, Psd4, Trip10,
Rfc1, Ube2j1, Itga11, Lrrc57, Sclt1, Abhd3, Pspn, Rab34, Nop58, Vps9d1, Pidd1, Ntm, Zbtb8os, Nostrin, Tmem51, Rab6b, S100pbp, Ints6l, Usp42, Apba3, Mroh6, Slc12a7, Ccdc181, Tial1, Pprc1,
Trdmt1, Rtcb, Cndp2, Dab2, Prkg1, Terf2, Unc13c, Pdhx, Pdxdc1, Pif1, Muc16, Rabggta, Ubap2l, Tmprss7, Bmp2k, Snrnp40, Tmcc1, Tex9, Ankar, Hook1, Bean1, Sec13, Adcy5, Pcbp3, RT1-Bb,
Il13ra1, Suds3, Rbbp7, Mindy1, Tgm4, Coq7, Isg20, Galnt5, Cyp3a18, Abca13, Sp4, Gabrg3, Slc35a5, Synrg, Mettl25, Sppl2b, Pdgfa, Mad1l1, Klf3, Nucleolin, Fam120b, Tgs1, Plxnb2, Dpp8, Muc2,
Zfx, Fat3, Col16a1, Slc38a7, Tex12, Carmil1, Pcsk5, Card10, Nbeal1, Mamdc4, Slc5a12, Arrdc4, Irf2, Stard8, Frg1, Clasp1, Klhl12, Ampd3, Rnf144a, Cdon, Drc3, Nfx1, Plcb1, Smarcal1, Tmem201,
Plb1, Slc43a2, Jhy, Ank3, Adcy4, Ppp4r1, Fxn, Neb, Nagk, Cabyr, Snd1, Trpc4ap, Ripk3, Med13, Dnajc8, Ints10, Vps26b, Fndc3a, Agpat3, C5ar2, Afp, Ankrd16, Ift38, Aldh3b3, Pgm2l1,
Hspa4l, Exoc4, Sp3, Edil3, Dpp4, Eif2a, Elmo1, Ccdc171, Stk16, Cstpp1, Ncoa7, Sema5b, Man2a2, Nexn, Crocc, Rmnd1, Eln, Chp1, C5h1orf185, Tbc1d9, Usf2, Arhgap23, Slitrk4, Atp13a1, Nfasc,
Utp4, Styxl1, Slc15a1, Map3k5, Abcb5, Srrt, Slc75a1, Barx1, Mvb12a, Abca2, Slc27a3, Dock5, Celf3, Nadsyn1, Mroh8, Vcpip1, Ing4, Arpc3, Hps4, Orc3, Asf1b, Ubr5, Dglucy, Twist1, Sgta,
Usp36, Slitrk2, Tmem191c, Smarcd1, Aldh1l1, Emc9, Mbtps2, Safb2, Bcl2l13, Zfp458, Me1, Rbm5, Dner, Emc2, Usp11, B3galnt1, Cd96, Ism2, Zmynd8, Haus7, Hells, Csrp2, Septin2, Myo10, Nlrc5,
Otud4, Slc9c1, Igsf9, Ercc6, Mypn, Ccdc178, Wdr90, Rasgrf1, Tmprss5, Dzip1l, Vav2, Aoah, Atxn3, Plch1, Scfd1, Rabggtb, Abca5, Olfml2a, Numbl, Atxn7l1, Cimap1b, Muc4, Pde4c, Igf1r, Mbd1,
Aff2, Rpp40, Cluh, Pmpca, Pafah1b3, Rere, Arhgef4, Rlig1, Cops7b, Abhd16a, Gpsm1, Slc22a25, Gps1, Stx4, Nkx2-5, Fgd4, Lypd5, Fgd5, Dpp7, Plk5, Chp2, Tbc1d19, Slc39a12, Zfp341, Dmc1,
Wdr33, Odr4, RT1-Db1, Sgpp2, Camsap2, Pes1, Kif2a, Klhl17, Aasdh, Eif3i, Cul4b, Hr, Tectb, Alkal1, Hnrnpul1, Fbxo7, Atp12a, Ednrb, Sdk2, Adprs, Rpl32, Kdelr2, Msr1, Pum2, Mpg,
Clpx, Anks1a, Eftud2, Inpp5k, Zic3, Rcan3, Slc22a15, Cops8, Rnf181, Slc2a10, Ncs1, Ankra2, Brsk2, Slc11a2, Dll1, Lrrn1, Gpatch8, Sox13, Dcps, Krr1, Men1, Qtgal, B9d1, Tmod3, Mapk13,
Tfb1m, Gtpbp10, Clasp2, Fam24a, Fhl1, Sbno1, Sack1b, Ergic1, Dcaf15, Gnl1, Sp140, Efr3a, Got2, Zfp827, Pxylp1, Epha1, Clcn1, Prrc2a, Wfdc3, Celsr3, Btaf1, Ca2, Dhcr24, Itga8, Snx25,
Antxr1, St7l, Ralgapb, Arhgef11, Bbof1, Focad, Tp73, Nalcn, Ergic3, Amotl1, Pradc1, Vps54, Mphosph8, Tmem207, Fbxo25, Odc1, Arhgef19, Zcchc4, Rap1a, Pola1, 4921524L21Rikl1, Pde3a, Cma1, Alg1, Cnih2,
Fchsd1, Raf1, Pcnx2, Ankle1, Iffo2, Chchd3, Micos13, Hnrnpl, Mtch2, Sim2, Stard7, Dcxr, Chst15, Mrpl45, Capg, Eif2ak2, Mcee, Rbm48, Prkaa1, Zfp142, Fam186a, Sfpq, Megf6, Ctrl, Sh3pxd2b,
Efcab7, Sec24b, Ube2l3, Asb18, Gemin5, Cnksr2, Cxadr, Nptn, Abca7, Hsf2bp, Nsd1, Rars1, Nampt, Ube2b, Cnot6l, Rilpl2, Wdr72, Mospd2, Mttp, Atp13a5, Mfsd11, Papln, Lamp5, Mlip, Dqx1,
Xpr1, Necab2, Brd9, Bccip, C17h6orf62, Boll, Gnptg, Cltc, Pde7b, Stx12, Ago1, Oxr1, Aatk, Slc4a8, Naxe, Ddx39a, Rpl10a, Cib2, Tfdp2, Senp2, Sh3pxd2a, Thbs4, Pibf1, Dlg1, Ric3,
Zmiz1, Smc1a, C9, Loxl2, Nt5dc1, Wdhd1, Amph, Mllt6, Qrsl1, Arl4a, Telo2, Tmem258, Lamb1, Syncrip, Dock2, Lpp, Macf1, Prmt2ip, Adck5, Otogl, Ggcx, Ncam1, Rrh, Cryzl1, Lgals9,
Stat2, Adgra3, Bank1, Il36b, Zfp623, Zbtb35, Cacna1g, Ahnak, Mirlet7bhg, Zfp583, Ccdc88b, Pkd2, Eef1akmt3, Cenpe, Ano8, Adamts18, Hrob, Unk, Cers4, Agfg1, Trim66, Hdac5, Lmo7, Jchain, Sco1,
Paxip1, Stox2, Sf3b2, Edem1, Sema6a, Epb41l2, Cybb, Msh3, Pus7l, Fnbp1, Pde4b, Cct5, Arap2, Chst10, C2h4orf17, Erc1, Ttc28, Glce, Ttll4, Ace, Rnf180, Emc7, Lamc3, Map4k4, Gramd2b,
Ubac2, Tbrg4, Chd8, Rfx2, Mcm10, Pacrgl, Kif5b, Tnpo2, Pou2f2, St3gal2, RT1-DOa, Cmpk2, Mrpl27, Prr35, Ube2o, Fbln5, Shprh, Senp7, Ptpn23, Ahctf1, Znf768, Unc13b, Kcnab2, Stk32b, Vill,
Dock3, Rras2, Pcid2, Cenpf, Tspan11, Syt9, Bsn, Rp9, Snx27, Ndufb7, Cert1, Slc1a1, Cpz, Smarcad1, Dsc3, Adgrl3, Rad54l2, Pdzd2, Ppp2ca, Cul3, Pde10a, Dpep2, Col25a1, Tbc1d23, Tbk1,
Cntnap1, Rfx3, Tle5, Ugt8, Ddr1, Zfp174, Lyplal1, Ndc1, Vsig1, Dnajc22, Cnbd2, Katnip, Vipas39, Mgme1, Rsu1, Tecpr1, Parp4, Arhgef28, Gigyf2, Ppp1r14b, Rbsn, Ikbip, Dnah3, Cpne8, Plagl1,
Rap1b, Actr10, Alg8, Dpysl3, Hnf4g, Sidt2, Fubp1, Cd55, Etf1, Rnaset2, Opn3, Cfap68, Epha2, Sel1l, Tmem87b, Nynrin, Dhrs7c, Nol10, Ssh2, Phka1, Kdm3b, Ndufb10, Pitpnb, Slc25a14, Akap8,
Rcn2, Rbmx, Cmc4, Orc5, Myrf, Ephx1, Syngr1, Utp18, Hid1, Zbtb8a, Taf1b, Bin2, Gnl3, Trmt13, Camta1, Pacs1, Copg1, Clcn2, Abi3bp, Ddhd2, Synpo2, Rpl34, Btbd1, Myom2, Nsmf,
C2, Mad2l1bp, Mynn, Polb, Dcdc2b, Rpl4, Thumpd2, Hmgcr, Rab12, Kera, Rif1, Dync1li1, Bnc2, Usp13, Anln, Vma22, Lrguk, Itih2, Cplane1, Cimap1c, Bpi, Smarca2, Dnttip1, Grhl1, Cdnf,
Cylc2, Mios, Enoph1, Exoc5, Cfap100, Cdh4, Fbn2, Icoslg, C5h9orf43, Cd99l2, Rasal2, Amz2, Arhgef33, Ankib1, Mib2, Dnajb1, Rnf19b, Ube3b, Dock4, Trmt2b, Notch4, Rpf1, Nup98, Lrrc27, Rbl1,
Zfp57, Sfxn3, Tm7sf2, Txndc11, Prkci, Xiap, Strn4, Tspan18, Txndc16, Dennd5b, C2h1orf54, Capn12, Ehd1, Amn, Nacad, Baalc, Rnf187, Tbc1d16, Dbnl, Ttk, Amfr, Exoc3l1, Gcnt7, Usp9y, Ktn1,
Zc3h18, Cyfip2, Tpd52l1, Dgkg, Hdac9, Fcrl6, Rab3gap2, Wdr49, Kcnj2, Ccdc81, Tut1, Plekhg3, Gas7, Prex1, Mrpl39, Slc2a3, Hmgxb3, Gabra3, Mapk8, Mrm2, Nsd3, Depdc1b, Afdn, Arid3b, Rpa1,
Rad18, Tanc1, Actb, Polrmt, Desi1, Ncor2, Iqsec3, Csmd3, Bcl3, Rbm26, Lgi1, Fscn2, Pigg, Prpf38a, Macrod2, Sanbr, Ndfip2, Zfp347, Gpaa1, Tor3a, Drc5, Ccar1, Synj2, Tmem214, Cyp3a2,
Cep112, Ube3c, Macroh2a1, Fmn2, Rft1, Asb2, Sgip1, Map4k3, Xrn2, Ebf2, Meox1, Slc29a2, Lrch1, Glp2r, Tra2b, Iqgap1, Fmr1, Slc47a2, Dnah5, Stk32c, Wdr43, Zdhhc21, Slc25a38, Grm5, Ppp3cb,
Ubr7, Fbxo32, Bsdc1, Ncor1, Hook3, Mfsd1, Adgb, Ttc7a, Ahi1, Nectin4, Sdk1, Nisch, Cox6b2, R3hdm2, Tbl1x, Galnt18, Dpp6, Mkln1, Cdk5rap1, Gng4, Lrig2, Pard6b, Patj, Ica1l, Rprd1b,
Pkhd1l1, Scml2, Itgae, Xrcc5, Phrf1, Tmem245, Nrxn2, Ect2l, Fdxr, Adam32, Arhgap40, Phldb3, Srrm4, Igf2bp3, Rassf2, Ankrd11, Nek4, Hadhb, Phactr2, Mettl22, Arr3, Rps2, Baiap2l1, Tmem260, Clk4,
Sema6c, Chd6, Stam, Dmxl1, Lmf1, Tnks2, Pabpc1, Wdr4, Txnrd1, Sestd1, Hccs, Il33, Ddx54, Fcsk, Alkbh7, Adcy8, Dph2, Phldb2, Arl5b, Rsl1d1, Caskin2, Hectd3, Psme4, Pdcd11, Kif26b,
Scyl3, Sympk, Npc1l1, Lars2, Klk13, Trip12, Anapc1, Xrn1, Map6, Sf1, Nlrc3, Mmp12, Pex7, Unc119, Tfap4, Mrpl10, Flot2, Smim1, Polr1a, Tipin, Tmub2, Anks3, Nup58, Bag1, Kifap3,
Pigx, Pxdn, Cul7, Mamdc2, Gpam, Hectd4, Cep68, Pds5a, Snrnp27, Ap3s1, Zdhhc20, Sav1, Secisbp2, Atp5mj-ps1, Tmprss11e, Mtap, Dnhd1, Dennd1b, Fyb2, Iars1, Flt3, Surf2, Mtmr11, Eya1, Lamc2,
Nasp, Tnk1, Zfhx3, Ankrd39, Esco1, Gpx5, Ddx55, Mfsd2b, Serpini2, Ipo9, Wipi2, Atp5f1c, Psma4, Camk2d, Smr3b, Dpy19l2, Itgbl1, Cul9, Klk6, Psme3, Tbc1d15, Cog3, Vps8, Slc25a27, Usp34,
Gpbp1l1, Wnt2b, Sult1c3, Bckdha, Slc13a5, Znfx1, Negr1, Rhbdf1, Cpsf3, Abcc5, Cyp2a3, Mmp1, Tgfbr1, Card11, Btc, Gga1, Cdca7l, Tcf7l1, Ufl1, Jazf1, Mapk8ip3, Sirt7, Mef2a, Lrp8, Lrrc34,
Mrps12, Col9a3, Agpat4, Fat4, Mfsd8, Prom1, Plod2, Piezo1, Sorl1, Pcif1, Pde2a, Tg, Ptprg, Gabpb1, Atmin, Fam149b1, Nos1ap, Rtf1, Arih1, Usp20, Efcab5, R3hcc1l, Rfc2, Rai14, Slc66a2,
Fhip2b, Arcn1, Smad4, Ubxn8, Epc1, Arc, Atg16l1, Kansl2, Bbip1, Tlr3, Carf, Wsb1, Mrps18b, Zfp688, Kiaa0586, Tmem176b, Nckap5l, Map7, Map3k6, Nrip3, Dlg4, Vac14, Slc7a10, Lpcat1, Actr2,
Otud7b, Wwc2, Ank2, Kir3dl1, Man2b1, Gstt2, Diaph1, Spdye4, Xrra1, Supt6h, U2af2, Mcm7, Zfp831, Kif1b, Snx12, U2af1, Slc4a1ap, Gpbp1, Igsf9b, Gpr19, Lta4h, Kras, Mastl, Shmt1, Ppme1,
Med4, Mrpl49, Mtg2, P4ha2, Pard3, Aknad1, B4galt6, Tmem14c, Iqce, Slc1a5, Coil, Tomm22, Emid1, Greb1l, Rabif, Gzmb, Adhfe1, Plxnc1, Hoxa1, Tie1, Tasor2, Uaca, Fam216b, Retreg2, Samd4a,
Acrbp, Cd93, Kif5a, Gstm2, Ttc8, Cd3d, Ccdc191, Tomm40l, Ifi27l2a, Gtf3c1, Phip, Zdhhc1, Soat1, Plxdc2, Cacna1d, Vdac1, Aplf, Gas2, Helb, Capn9, Mink1, Abcc9, Lrrc4c, Gnrh1, Arhgap24,
Ankfy1, Rfc5, Twf2, F8, Adgrg2, Gps2, Card6, Cnksr1, Slc25a25, Nlrp14, Nr3c1, Prkcsh, Hivep1, Efhc2, Manba, Slco3a1, LOC130046242, Hif3a, Slc46a3, Pla2g4a, Adgrf5, Mctp1, Lamb3, Pom121, Yipf5,
Phf6, Cyb5a, Sncaip, Birc6, Meak7, Sult1e1, Nupr1, Qtrt1, Rnft1, Erp29, Nelfb, Cep170b, Plekha4, Slc6a11, Rgs12, Slc35f3, Tmem169, Eif2s2, Hip1, Scarb1, Kiaa1549, Coq9, Steap2, Strn, Zranb2,
Col1a2, Bmp1, Tbx19, Inpp4b, Sec23a, Egflam, Atp11c, Gak, Nup214, Mdfi, Nav3, Tpp1, Slc26a7, Nanog, Shroom2, Acbd6, Engase, Xpo7, Dkk3, Zfp185, Ube2k, Cntrob, Cenpm, Epcam, Yipf2,
Cyp1a2, Ppp2r5a, Rrp7a, Dtwd2, Fanca, Has3, Rnf126, Srcin1, Nono, Sema3b, Ago3, Ilf3, Elp4, Sema4c, Rap1gap2, Gcat, Galnt12, Slc66a1, Zfp551, Bcl11a, Slf1, Fhod3, Stk39, Dync2i1, Hsd17b13,
Kat2b, Erbb2, Stag1, Zbtb7b, Mia2, Lmtk2, Map3k9, Rasgrp1, Ip6k3, Lama4, Scnn1b, Cwc25, Col22a1, Mul1, Cpa5, Lrrc28, Erlin1, Tsga10, Cpvl, Tmx4, Dnah12, Kcnk10, Ash1l, Katnal2, Zfp111,
Ccdc6, Ubap2, Serpinb5, Pdcd5, Plcb2, Pkm, Fam184b, Garin1b, Rrm2, Ppfibp1, Nckap1, Septin9, Uty, Eral1, Snx2, Rps3, Creg1, Lhx6, Arhgap12, Scaf11, Arhgap26, Myo1d, Pkd1, Tmco6, C8h11orf65,
Fer, Mbtd1, Herc3, Apob, Havcr1, Slfn4, Pola2, Opa1, Rad51ap1, Ttbk2, Mre11, Cd3e, Grb10, Fam193a, Yap1, Slc9a9, Pask, Cop1, Ube2g1, Ak9, Zbtb34, Bmal1, Eml4, Ric8b, Aprt,
Fndc1, Vangl2, Ankrd6, Cdh13, Clul1, Cep43, Kat7, Ptprm, Sfmbt2, Ambra1, Usp49, Sytl1, Sepsecs, Ift25, Tlcd1, Col28a1, Gorasp2, Ddx60, Knop1, Akr1e2, Snx13, Hhla2, C1h19orf12, Nmd3, Ctr9,
Gstz1, Pigr, Ulk3, Gtpbp4, Znrf1, Scgn, Slc2a4rg, Rbm18, Serinc2, Znhit1, Tlk2, Pla2g15, Bud23, Hcfc1, Mfsd12, Zfand3, Stk17b, Zfp143, Nol6, Eif2ak4, Chd9, Chd5, Stk36, Supt7l, Nedd1,
Prr3, Klhl1, Scube3, Per3, Ube4a, Tardbp, Vps16, Pcbd2, Cramp1, Prdm12, Fbxo46, Rtn4, Ccnb3, Mpzl3, Pon3, Gprc5a, Psmd2, Rad9b, Asap1, Atg10, Thg1l, Slc30a5, Fhl3, Unc50, Irak2,
Clu, Pkig, Dnaja2, Als2, Parp3, Gpr173, Klhl20, Tbc1d31, Nectin1, Sptbn2, Rwdd1, Zfp839, Map4k2, Vstm2b, Ephb6, Bpifc, Trim27, Adgrb3, Acta2, Pdpk1, Leo1, Kcp, Fam13a, Dync2h1, Lnx2,
Pmvk, Pigf, Atp2b1, Blm, Lrp2, Olfm1, Glrx3, Ano10, Dsp, Dcaf1, Rhno1, Gramd4, Chl1, Mctp2, Klf4, Gbp1, Myo5a, Dcbld2, Rpap2, Txlna, C1galt1, Anapc2, Plscr1, Usp8, Slc25a17,
Ltn1, Porcn, Snx29, Retsat, Sptlc2, Aff4, Chd2, Tll2, Slc1a6, Acp6, Smc2, Psma5, Ctif, Fanci, Dhx58, Upf1, Wdr3, Snrnp200, Il27ra, Rps11, Spmip2, Kpna2, Drc4, Neo1, Crip3,
Mnmip1, Ino80, Mcm8, Snrnp48, Palld, Hsp90aa1, Phf3, Nme4, Il2rg

Further genes annotated to more specific terms (138):
- Acod1 (aconitate decarboxylase 1)
- Adcyap1 (adenylate cyclase activating polypeptide 1)
- Aldh2 (aldehyde dehydrogenase 2 family member)
- Anxa1 (annexin A1)
- Atp1b2 (ATPase Na+/K+ transporting subunit beta 2)
- Azgp1 (alpha-2-glycoprotein 1, zinc-binding)
- Azin1 (antizyme inhibitor 1)
- B2m (beta-2 microglobulin)
- Bcl2 (BCL2, apoptosis regulator)
- Becn1 (beclin 1)
- Birc3 (baculoviral IAP repeat-containing 3)
- Birc7 (baculoviral IAP repeat-containing 7)
- Blvrb (biliverdin reductase B)
- Bmi1 (BMI1 proto-oncogene, polycomb ring finger)
- Bmp6 (bone morphogenetic protein 6)
- Bst2 (bone marrow stromal cell antigen 2)
- Ca1 (carbonic anhydrase 1)
- Ca12 (carbonic anhydrase 12)
- Calr (calreticulin)
- Casp8 (caspase 8)
- Cchcr1 (coiled-coil alpha-helical rod protein 1)
- Ccnd1 (cyclin D1)
- Cdkn1a (cyclin-dependent kinase inhibitor 1A)
- Cdkn2a (cyclin-dependent kinase inhibitor 2A)
- Cdkn2b (cyclin-dependent kinase inhibitor 2B)
- Cfl1 (cofilin 1)
- Chrna5 (cholinergic receptor nicotinic alpha 5 subunit)
- Chrna7 (cholinergic receptor nicotinic alpha 7 subunit)
- Chrnb4 (cholinergic receptor nicotinic beta 4 subunit)
- Col14a1 (collagen type XIV alpha 1 chain)
- Crabp1 (cellular retinoic acid binding protein 1)
- Crebbp (CREB binding lysine acetyltransferase)
- Crtc1 (CREB regulated transcription coactivator 1)
- Csf1r (colony stimulating factor 1 receptor)
- Cstb (cystatin B)
- Cxcr4 (C-X-C motif chemokine receptor 4)
- Cyp19a1 (cytochrome P450, family 19, subfamily a, polypeptide 1)
- Cyp1b1 (cytochrome P450, family 1, subfamily b, polypeptide 1)
- Cyp26a1 (cytochrome P450, family 26, subfamily a, polypeptide 1)
- Cyp26b1 (cytochrome P450, family 26, subfamily b, polypeptide 1)
- Dab2ip (DAB2 interacting protein)
- Efnb2 (ephrin B2)
- Ehmt1 (euchromatic histone lysine methyltransferase 1)
- Emx2 (empty spiracles homeobox 2)
- Ephb4 (EPH receptor B4)
- Ercc1 (ERCC excision repair 1, endonuclease non-catalytic subunit)
- Ezh2 (enhancer of zeste 2 polycomb repressive complex 2 subunit)
- Fas (Fas cell surface death receptor)
- Fbxw7 (F-box and WD repeat domain containing 7)
- Fes (FES proto-oncogene, tyrosine kinase)
- Fkbp1a (FKBP prolyl isomerase 1A)
- Foxa1 (forkhead box A1)
- Ghrl (ghrelin and obestatin prepropeptide)
- Glo1 (glyoxalase 1)
- Gpx7 (glutathione peroxidase 7)
- H19 (H19 imprinted maternally expressed transcript)
- Hif1a (hypoxia inducible factor 1 subunit alpha)
- Hmgn5 (high mobility group nucleosome binding domain 5)
- Hoxb7 (homeo box B7)
- Hras (HRas proto-oncogene, GTPase)
- Hspa5 (heat shock protein family A (Hsp70) member 5)
- Htra1 (HtrA serine peptidase 1)
- Idh2 (isocitrate dehydrogenase (NADP(+)) 2)
- Jak2 (Janus kinase 2)
- Junb (JunB proto-oncogene, AP-1 transcription factor subunit)
- Kdr (kinase insert domain receptor)
- Krt13 (keratin 13)
- Krt14 (keratin 14)
- Krt16 (keratin 16)
- Krt17 (keratin 17)
- Krt19 (keratin 19)
- Krt7 (keratin 7)
- Lrrc56 (leucine rich repeat containing 56)
- Lta (lymphotoxin alpha)
- Mad2l1 (mitotic arrest deficient 2 like 1)
- Map2k7 (mitogen activated protein kinase kinase 7)
- Map3k1 (mitogen-activated protein kinase kinase kinase 1)
- Mbd4 (methyl-CpG binding domain 4 DNA glycosylase)
- Mir10a (microRNA 10a)
- Mir127 (microRNA 127)
- Mir193a (microRNA 193a)
- Mir217 (microRNA 217)
- Mir31 (microRNA 31)
- Mir423 (microRNA 423)
- Mir494 (microRNA 494)
- Mlh1 (mutL homolog 1)
- Mmp14 (matrix metallopeptidase 14)
- Mmp9 (matrix metallopeptidase 9)
- Mt1a (metallothionein 1a)
- Nell1 (neural EGFL like 1)
- Ogg1 (8-oxoguanine DNA glycosylase)
- Pagr1 (Paxip1-associated glutamate-rich protein 1)
- Pfn1 (profilin 1)
- Plce1 (phospholipase C, epsilon 1)
- Psmb9 (proteasome 20S subunit beta 9)
- Psme1 (proteasome activator subunit 1)
- Psme2 (proteasome activator subunit 2)
- Ptger2 (prostaglandin E receptor 2)
- Ptger3 (prostaglandin E receptor 3)
- Ptger4 (prostaglandin E receptor 4)
- Ptges (prostaglandin E synthase)
- Ptgs2 (prostaglandin-endoperoxide synthase 2)
- Rb1 (RB transcriptional corepressor 1)
- Rhbdf2 (rhomboid 5 homolog 2)
- Rnf6 (ring finger protein 6)
- Runx1 (RUNX family transcription factor 1)
- Runx3 (RUNX family transcription factor 3)
- Sall4 (spalt-like transcription factor 4)
- Sfn (stratifin)
- Slc16a10 (solute carrier family 16 member 10)
- Slc39a6 (solute carrier family 39 member 6)
- Slc52a3 (solute carrier family 52 member 3)
- Slc7a5 (solute carrier family 7 member 5)
- Smo (smoothened, frizzled class receptor)
- Socs1 (suppressor of cytokine signaling 1)
- Sod2 (superoxide dismutase 2)
- Sox2 (SRY-box transcription factor 2)
- Spart (spartin)
- Spen (spen family transcriptional repressor)
- Sting1 (stimulator of interferon response cGAMP interactor 1)
- Sult1a1 (sulfotransferase family 1A member 1)
- Tagln (transgelin)
- Tap1 (transporter 1, ATP binding cassette subfamily B member)
- Tap2 (transporter 2, ATP binding cassette subfamily B member)
- Tcn2 (transcobalamin 2)
- Tert (telomerase reverse transcriptase)
- Tet2 (tet methylcytosine dioxygenase 2)
- Tet3 (tet methylcytosine dioxygenase 3)
- Tlr4 (toll-like receptor 4)
- Tnfrsf10b (TNF receptor superfamily member 10b)
- Tpi1 (triosephosphate isomerase 1)
- Tpm1 (tropomyosin 1)
- Tpm2 (tropomyosin 2)
- Txndc17 (thioredoxin domain containing 17)
- Vdr (vitamin D receptor)
- Ventx (VENT homeobox)
- Wrap53 (WD repeat containing, antisense to TP53)
- Zcchc12 (zinc finger CCHC-type containing 12)

Disease: esophageal cancer
A gastrointestinal system cancer that is located in the esophagus.
Identifier: DOID:5041
Synonyms: esophagus cancer; malignant tumor of esophagus
Parent terms: is a gastrointestinal system cancer; is a Esophageal Neoplasms
Child terms with annotated genes: palmoplantar keratoderma-esophageal carcinoma syndrome (1); esophageal carcinoma (235)
